# Gerstmann-Straussler-Scheinker syndrome

Organism: Homo sapiens
Source: DISEASES (Jensen lab), knowledge channel; confidence from 1 to 5

A prion disease characterized by adult onset of memory loss, dementia, ataxia, and pathologic deposition of amyloid-like plaques in the brain.

Genes annotated directly (3):
- YWHAE (tyrosine 3-monooxygenase/tryptophan 5-monooxygenase activation protein epsilon): confidence 4, AmyCo
- APP (amyloid beta precursor protein): confidence 4, AmyCo
- PRNP (prion protein (Kanno blood group)): confidence 4, AmyCo

Identifier: DOID:4249
Synonyms: cerebellar ataxia, progressive dementia, and amyloid deposits in CNS; cerebral amyloidosis with spongiform encephalopathy; Gerstmann-Straussler disease; Gerstmann-Straussler diseases; Gerstmann-Straussler inherited spongiform encephalopathy; Gerstmann-Straussler-Scheinker disease
Parent terms: is a dementia; is a prion disease; is a Nervous System Heredodegenerative Disorders
